Relations of Homo sapiens CSE1L in curated interaction databases, through Pathway Commons

CSE1L interacts with A1BG (BIND) [PMID 16141075]; AAR2 (BioGRID) [PMID 28515276]; ACAT1 (BioGRID) [PMID 22939629]; ACE2 (BioGRID) [PMID 36584595]; ACLY (BioGRID) [PMID 35831314]; ACO2 (BioGRID) [PMID 27684187]; ACP3 (BioGRID) [PMID 28675297]; AGR2 (BioGRID) [PMID 30575818]; AIMP2 (BioGRID) [PMID 35546148]; AMFR (BioGRID) [PMID 21343306]; ANKRD55 (BioGRID) [PMID 31620119]; APP (IntAct) [PMID 30664241]; AQP3 (BioGRID) [PMID 33961781]; AR (BioGRID) [PMID 32814769, 35785414]; ARHGAP24 (BioGRID) [PMID 36168627]; ARHGAP36 (BioGRID) [PMID 32203420]; ARHGEF10L (BioGRID) [PMID 32203420]; ARMC5 (BioGRID) [PMID 35687106]; ASB16 (BioGRID) [PMID 24337577]; ATF1 (BioGRID) [PMID 25192599]; ATP6V1A (BioGRID) [PMID 22939629, 26344197]; ATP6V1B2 (BioGRID) [PMID 26344197]; ATXN3 (BioGRID) [PMID 30455355]; BAP1 (BioGRID) [PMID 35446349]; BCCIP (BioGRID) [PMID 22863883].
CSE1L interacts with BGLT3 (BioGRID) [PMID 32347575]; BIRC2 (BioGRID) [PMID 26668314]; BIRC3 (BioGRID) [PMID 30948266]; BRCA1 (BioGRID) [PMID 26831064]; BRD4 (BioGRID) [PMID 32416067]; BSG (BioGRID) [PMID 34709727]; C9orf78 (BioGRID) [PMID 35241646]; CA9 (BioGRID) [PMID 23181366]; CBR1 (DIP) [PMID 21209336]; CCDC8 (BioGRID) [PMID 24711643]; CCND1 (BioGRID) [PMID 21654808]; CCND2 (BioGRID) [PMID 27371349]; CCNF (BioGRID) [PMID 33729478, 36114006]; CD274 (BioGRID) [PMID 36376293]; CD40 (BioGRID) [PMID 33961781]; CD70 (BioGRID) [PMID 33961781]; CDC42 (BioGRID) [PMID 31478661, 31871319]; CDC5L (IntAct/BioGRID) [PMID 20467437]; CDC73 (BioGRID) [PMID 27462432]; CDH1 (BioGRID/HPRD) [PMID 12061792, 20734115]; CDK2 (BioGRID) [PMID 21319273]; CFTR (IntAct/BioGRID) [PMID 17110338, 29924966, 36012204]; CHD3 (BioGRID) [PMID 28977666]; CHMP4C (BioGRID) [PMID 31586073]; CHORDC1 (BioGRID) [PMID 22863883].
CSE1L interacts with CIAO2B (IntAct) [PMID 28178521]; CIT (BioGRID) [PMID 31586073]; CKB (BioGRID) [PMID 22863883]; CLN3 (BioGRID) [PMID 23464991]; CNBP (BioGRID) [PMID 35831314]; CNDP2 (BioGRID) [PMID 22863883, 35831314]; COLGALT1 (BioGRID) [PMID 35831314]; COMTD1 (BioGRID) [PMID 33961781]; COQ8A (IntAct/BioGRID) [PMID 32707033]; CRK (BioGRID) [PMID 8943292]; CRY2 (BioGRID) [PMID 25756610]; CTU1 (DIP) [PMID 21209336]; CUL3 (BioGRID) [PMID 35563538]; CYB5B (BioGRID) [PMID 26344197, 33961781]; CYLD (BioGRID) [PMID 27591049, 31067453]; DARS1 (BioGRID) [PMID 22939629]; DDRGK1 (BioGRID) [PMID 32807901]; DDX6 (DIP) [PMID 21209336]; DEPDC1B (BioGRID) [PMID 32203420]; DNAJA1 (BioGRID) [PMID 35831314]; DPP4 (BioGRID) [PMID 34709727]; DUSP16 (BioGRID) [PMID 28675297]; DUSP23 (BioGRID) [PMID 28675297]; DUX4 (IntAct/BioGRID) [PMID 26816005]; EEF2 (BioGRID) [PMID 26344197].
CSE1L interacts with EFTUD2 (BioGRID) [PMID 28515276]; EGFR (IntAct/BioGRID) [PMID 15657067, 23956138, 28065597, 35384245]; EGLN3 (BioGRID) [PMID 26972000]; EIF4E (IntAct) [PMID 10856257]; EIF4ENIF1 (IntAct) [PMID 10856257]; ELP1 (DIP) [PMID 21209336]; EMC1 (BioGRID) [PMID 27342126]; ENPP3 (BioGRID) [PMID 33961781]; EP300 (BioGRID) [PMID 30110629, 33742100]; ERLIN2 (IntAct/BioGRID) [PMID 21343306]; ESR1 (BioGRID) [PMID 23403292]; ESR2 (IntAct) [PMID 21182203]; EZH2 (BioGRID) [PMID 27634302, 36517590]; FAF2 (IntAct/BioGRID) [PMID 22119785]; FBXO25 (BioGRID) [PMID 20473970]; FBXO6 (BioGRID) [PMID 22268729]; FBXW7 (BioGRID) [PMID 29346117]; FN1 (BioGRID) [PMID 19738201]; FOXA1 (BioGRID) [PMID 27926873]; FPR1 (BioGRID) [PMID 33961781]; FUS (IntAct/BioGRID) [PMID 25192599, 27460707]; G3BP1 (IntAct/BioGRID) [PMID 26777405, 34901782]; GABRA1 (BioGRID) [PMID 36030824]; GDA (BioGRID) [PMID 22863883]; GINS3 (BioGRID) [PMID 22863883].
CSE1L interacts with GPR17 (BioGRID) [PMID 33961781]; GPR182 (BioGRID) [PMID 33961781]; GPR45 (BioGRID) [PMID 33961781]; GRB2 (IntAct/BioGRID) [PMID 31980649]; GRK6 (IntAct/BioGRID) [PMID 32707033]; GSK3B (BioGRID) [PMID 30711629]; H2AC4 (BioGRID) [PMID 27248496]; H2AC8 (BioGRID) [PMID 27248496]; H4C1 (BioGRID) [PMID 27248496]; H4C11 (BioGRID) [PMID 27248496]; H4C12 (BioGRID) [PMID 27248496]; H4C13 (BioGRID) [PMID 27248496]; H4C14 (BioGRID) [PMID 27248496]; H4C15 (BioGRID) [PMID 27248496]; H4C16 (BioGRID) [PMID 27248496]; H4C2 (BioGRID) [PMID 27248496]; H4C3 (BioGRID) [PMID 27248496]; H4C4 (BioGRID) [PMID 27248496]; H4C5 (BioGRID) [PMID 27248496]; H4C6 (BioGRID) [PMID 27248496]; H4C8 (BioGRID) [PMID 27248496]; H4C9 (BioGRID) [PMID 27248496]; HACD1 (IntAct/BioGRID) [PMID 28330616]; HAPSTR1 (BioGRID) [PMID 35776542]; HDAC5 (BioGRID) [PMID 21081666].
CSE1L interacts with HDAC6 (BioGRID) [PMID 23703321, 35676659]; HEXIM1 (BioGRID) [PMID 29845934]; HNRNPF (BioGRID) [PMID 26344197]; HNRNPL (IntAct/BioGRID/HPRD) [PMID 16169070, 26344197]; HSF1 (BioGRID) [PMID 36339263]; HSPA5 (IntAct/BioGRID) [PMID 26496610, 36042349]; HUWE1 (BioGRID) [PMID 25147182]; IKBKG (IntAct) [PMID 14743216]; IPO5 (BioGRID) [PMID 26344197]; IQGAP1 (BioGRID) [PMID 35831314]; ISG15 (BioGRID) [PMID 33024031]; ITGA4 (BioGRID) [PMID 22623428]; JUN (IntAct) [PMID 25609649]; KCTD9 (BioGRID) [PMID 36055981]; KIF14 (BioGRID) [PMID 31586073]; KIF18A (IntAct/BioGRID) [PMID 26496610]; KLF16 (IntAct/BioGRID) [PMID 35140242]; KPNA1 (IntAct/BioGRID) [PMID 10523667, 35271311]; KPNA2 (IntAct/BioGRID) [PMID 9323134, 10523667, 11024021, 35831314]; KPNA3 (IntAct) [PMID 10523667]; KPNA4 (IntAct/BioGRID) [PMID 10523667]; KPNA6 (IntAct/HPRD) [PMID 10523667]; KPNB1 (IntAct/BioGRID/HPRD) [PMID 9323134, 10856257, 26344197]; KYNU (BioGRID) [PMID 22863883]; LDHA (BioGRID) [PMID 22863883].
CSE1L interacts with LMBR1L (BioGRID) [PMID 31073040]; LMNB1 (BioGRID) [PMID 35271311]; LOXL2 (BioGRID) [PMID 31409639]; LRRK2 (IntAct/BioGRID) [PMID 21983832, 31046837]; MALL (BioGRID) [PMID 33961781]; MAP2K2 (IntAct/BioGRID) [PMID 32707033]; MAP7 (BioGRID) [PMID 33961781]; MAPK6 (IntAct/BioGRID) [PMID 20936779]; MAPT (IntAct) [PMID 35063084]; MCM2 (BioGRID) [PMID 25963833]; MFSD4A (BioGRID) [PMID 33961781]; MMS19 (IntAct/BioGRID) [PMID 22678362, 28178521]; MOB3C (BioGRID) [PMID 37536630]; MOCS3 (DIP) [PMID 21209336]; MRPL42 (BioGRID) [PMID 33961781]; MS4A4A (IntAct/BioGRID) [PMID 30833792]; MTAP (BioGRID) [PMID 26344197]; MTNR1B (IntAct/BioGRID) [PMID 26514267]; MTREX (BioGRID) [PMID 26344197]; MVD (BioGRID) [PMID 22863883]; MYC (IntAct/BioGRID) [PMID 10523667, 17314511, 29467282, 30415952]; NFATC2 (IntAct/BioGRID) [PMID 21983832]; NFIC (BioGRID) [PMID 35831314]; NGEF (BioGRID) [PMID 32203420]; NHERF1 (BioGRID) [PMID 22863883].
CSE1L interacts with NKX2-1 (BioGRID) [PMID 28192407]; NPEPPS (BioGRID) [PMID 22863883]; NPTN (BioGRID) [PMID 33961781]; NRIP1 (IntAct) [PMID 17053781]; NSUN2 (DIP) [PMID 21209336]; NTRK1 (BioGRID) [PMID 25921289]; NUP160 (DIP) [PMID 21209336]; NUP50 (BioGRID) [PMID 34079125, 35271311]; NXF1 (DIP) [PMID 21209336]; OPALIN (BioGRID) [PMID 33961781]; OTUB1 (IntAct/BioGRID) [PMID 26752685]; P2RY6 (IntAct/BioGRID) [PMID 30833792]; PABPC4 (BioGRID) [PMID 26344197]; PACC1 (IntAct/BioGRID) [PMID 28514442, 33961781]; PAGE4 (BioGRID) [PMID 32698014]; PARP1 (BioGRID) [PMID 35013556]; PDIA3 (BioGRID) [PMID 22863883]; PGK1 (BioGRID) [PMID 26344197]; PIH1D1 (BioGRID) [PMID 28515276]; PINK1 (BioGRID) [PMID 31300519]; PLAA (BioGRID) [PMID 26344197]; PLEKHA4 (BioGRID) [PMID 31091453]; PMAIP1 (BioGRID) [PMID 32913203]; POMK (IntAct/BioGRID) [PMID 32707033]; PPME1 (BioGRID) [PMID 26499835].
CSE1L interacts with PPP5C (IntAct/BioGRID/HPRD) [PMID 16169070]; PPP6C (BioGRID) [PMID 27684187]; PREP (BioGRID) [PMID 35831314]; PRKCZ (IntAct/BioGRID) [PMID 32707033]; PRKN (IntAct/BioGRID) [PMID 25959826, 32929329, 35256949, 35509820]; PRMT3 (BioGRID) [PMID 35831314]; PRPF8 (BioGRID) [PMID 35271311]; PSMB6 (BioGRID) [PMID 35831314]; PSMD3 (BioGRID) [PMID 35831314]; PSME1 (BioGRID) [PMID 22939629]; PTBP3 (IntAct) [PMID 22575643]; PTPMT1 (BioGRID) [PMID 28675297]; PTPRA (BioGRID) [PMID 27432908, 28675297]; PTPRE (IntAct/BioGRID) [PMID 27432908, 27880917]; PTPRH (BioGRID) [PMID 28675297]; PTPRM (BioGRID) [PMID 28675297]; PTPRN (BioGRID) [PMID 27432908]; PTPRU (BioGRID) [PMID 28675297]; RAC1 (IntAct/BioGRID) [PMID 31871319, 31980649]; RAD18 (BioGRID) [PMID 27377895]; RAF1 (BioGRID) [PMID 36244648]; RAN (IntAct/BioGRID/HPRD) [PMID 9323134, 9428644, 10523667, 11024021, 26344197, 35831314]; RANGAP1 (DIP) [PMID 21209336]; RBM39 (BioGRID) [PMID 28302793]; RBM45 (IntAct/BioGRID) [PMID 26979993].
CSE1L interacts with RBX1 (BioGRID) [PMID 35831314]; RECQL4 (BioGRID) [PMID 29229926]; RHOA (BioGRID) [PMID 31871319]; RHOB (BioGRID) [PMID 31871319]; RHOBTB2 (BioGRID) [PMID 31871319]; RHOD (BioGRID) [PMID 31871319]; RHOF (BioGRID) [PMID 31871319]; RHOH (BioGRID) [PMID 31871319]; RHOJ (BioGRID) [PMID 31871319]; RHOV (BioGRID) [PMID 31871319]; RIOK1 (BioGRID) [PMID 21081503]; RMC1 (IntAct/BioGRID) [PMID 33144569]; RND2 (BioGRID) [PMID 31871319]; RNF113A (BioGRID) [PMID 35819319]; RNF144A (BioGRID) [PMID 29212245]; RNF181 (BioGRID) [PMID 29511261]; RNF2 (BioGRID) [PMID 24457600]; RNF20 (DIP) [PMID 21209336]; RNF4 (BioGRID) [PMID 29180619]; RP2 (BioGRID) [PMID 26186194, 33961781]; RPL22 (IntAct/BioGRID/HPRD) [PMID 16169070]; RPS6KA3 (BioGRID) [PMID 22863883]; RRAGB (BioGRID) [PMID 22863883]; RRM1 (BioGRID) [PMID 35831314]; RRP1B (IntAct) [PMID 20926688].
CSE1L interacts with RUFY1 (BioGRID) [PMID 36282215]; SCLY (BioGRID) [PMID 22863883]; SDC3 (BioGRID) [PMID 28675297]; SERBP1 (DIP/BioGRID) [PMID 21209336, 33961781]; SIRT7 (BioGRID) [PMID 22586326]; SLC16A11 (IntAct) [PMID 28666119]; SLC2A1 (BioGRID) [PMID 33961781]; SMS (BioGRID) [PMID 22863883]; SMYD3 (BioGRID) [PMID 35831314]; SNAI1 (BioGRID) [PMID 29331416]; SNW1 (IntAct/BioGRID) [PMID 20467437]; SPDL1 (BioGRID) [PMID 30258100]; SRP54 (BioGRID) [PMID 35271311]; STAT1 (HPRD) [PMID 11927559]; STAU1 (BioGRID) [PMID 23125841]; STIP1 (BioGRID) [PMID 33239621]; STK4 (IntAct) [PMID 23386615]; STOM (IntAct/BioGRID) [PMID 27173435]; SULT1C3 (BioGRID) [PMID 26344197]; SULT1C4 (BioGRID) [PMID 26344197]; SUMO2 (BioGRID) [PMID 32786267]; SUZ12 (BioGRID) [PMID 24457600, 27634302]; SYT6 (BioGRID) [PMID 33961781]; TAF1 (BIND) [PMID 12808131]; TAF6 (BioGRID) [PMID 35831314].
CSE1L interacts with TBCB (BioGRID) [PMID 22863883]; TCEA1 (BioGRID) [PMID 22863883]; TEX101 (IntAct/BioGRID) [PMID 30097533]; TGM2 (BioGRID) [PMID 22863883]; TIPARP (BioGRID) [PMID 35439318]; TIPRL (BioGRID) [PMID 26344197]; TMEM171 (BioGRID) [PMID 26186194]; TMEM62 (IntAct/BioGRID/HPRD) [PMID 16169070]; TNFRSF1B (IntAct) [PMID 14743216]; TNFSF13B (IntAct/BioGRID) [PMID 30833792]; TP53 (IntAct) [PMID 17719542]; TPP2 (BioGRID) [PMID 26344197, 35831314]; TPST2 (BioGRID) [PMID 33961781]; TPTE (IntAct/BioGRID) [PMID 28330616]; TRIM33 (BioGRID) [PMID 36261009]; TRIM67 (BioGRID) [PMID 36215168]; TWF1 (BioGRID) [PMID 22939629]; TXNDC5 (BioGRID) [PMID 22939629]; TXNL1 (BioGRID) [PMID 22939629]; UBE2A (BioGRID) [PMID 22939629]; UBE2M (BioGRID) [PMID 28581483]; UBE2O (BioGRID) [PMID 36273042]; UBFD1 (BioGRID) [PMID 22863883]; UBQLN2 (BioGRID) [PMID 30442662]; UBR1 (BioGRID) [PMID 22939629].
CSE1L interacts with UBXN1 (BioGRID) [PMID 22939629]; UCHL3 (BioGRID) [PMID 22939629]; UFL1 (BioGRID) [PMID 32807901]; UNC45A (BioGRID) [PMID 22939629, 26344197]; UNC93B1 (IntAct/BioGRID) [PMID 30833792]; UNK (BioGRID) [PMID 25737280]; URM1 (IntAct/DIP) [PMID 21209336]; USP1 (BioGRID) [PMID 22939629]; USP15 (DIP) [PMID 21209336]; USP19 (IntAct/BioGRID) [PMID 19615732]; USP47 (DIP) [PMID 21209336]; VAMP5 (IntAct/BioGRID) [PMID 30833792]; VCAM1 (IntAct/BioGRID) [PMID 19738201, 22623428]; VIPR1 (BioGRID) [PMID 33961781]; VIRMA (BioGRID) [PMID 29507755]; VSIG2 (BioGRID) [PMID 26186194, 33961781]; WDR5 (BioGRID) [PMID 22939629, 33022573]; WDR76 (BioGRID) [PMID 27248496, 31353912]; XPNPEP1 (BioGRID) [PMID 26344197]; XPO1 (BioGRID) [PMID 22939629]; XRCC5 (BioGRID) [PMID 35831314]; YWHAG (IntAct/HPRD) [PMID 15324660]; YWHAQ (BioGRID) [PMID 15161933]; YWHAZ (IntAct) [PMID 15161933]; ZDHHC5 (IntAct) [PMID 31402609].
CSE1L interacts with ZNF598 (BioGRID) [PMID 28685749]; ZRANB1 (BioGRID) [PMID 35944360]; ZUP1 (BioGRID) [PMID 29563501].
CSE1L is in a complex with KPNA2 (CORUM) [PMID 9323134]; RAN (CORUM) [PMID 9323134].